# NPHP3-AS1

Organism: Homo sapiens
Source: Enrichr library lncHUB lncRNA Co-Expression
Set type: genes whose expression correlates most with the named gene across public RNA-seq samples
Resource: https://amp.pharm.mssm.edu/lnchub/

Genes (100):
- LATS2 (large tumor suppressor kinase 2)
- MAPKBP1 (mitogen-activated protein kinase binding protein 1)
- IGF2BP2 (insulin like growth factor 2 mRNA binding protein 2)
- MNT (MAX network transcriptional repressor)
- SETD1A (SET domain containing 1A, histone lysine methyltransferase)
- CEP170B (centrosomal protein 170B)
- ZNF142 (zinc finger protein 142)
- EP300 (EP300 lysine acetyltransferase)
- NAB1 (NGFI-A binding protein 1)
- CLPB (ClpB family mitochondrial disaggregase)
- TNRC18 (trinucleotide repeat containing 18)
- TMPPE (transmembrane protein with metallophosphoesterase domain)
- ZXDC (ZXD family zinc finger C)
- ZFP91-CNTF (ZFP91-CNTF readthrough (NMD candidate))
- C2orf42 (chromosome 2 open reading frame 42)
- ZDHHC8 (zDHHC palmitoyltransferase 8)
- F8A2 (coagulation factor VIII associated 2)
- NOL9 (nucleolar protein 9)
- PCNX3 (pecanex 3)
- RAB7A (RAB7A, member RAS oncogene family)
- ZBTB7A (zinc finger and BTB domain containing 7A)
- CEP295NL (CEP295 N-terminal like)
- NDOR1 (NADPH dependent diflavin oxidoreductase 1)
- HARBI1 (harbinger transposase derived 1)
- RNASEH1 (ribonuclease H1)
- DMWD (DM1 locus, WD repeat containing)
- MED12 (mediator complex subunit 12)
- AHDC1 (AT-hook DNA binding motif containing 1)
- POMK (protein O-mannose kinase)
- PIK3R4 (phosphoinositide-3-kinase regulatory subunit 4)
- ANKRD11 (ankyrin repeat domain 11)
- PPARGC1B (PPARG coactivator 1 beta)
- SETD1B (SET domain containing 1B, histone lysine methyltransferase)
- LRRC58 (leucine rich repeat containing 58)
- FBXL14 (F-box and leucine rich repeat protein 14)
- WASF2 (WASP family member 2)
- NCOR2 (nuclear receptor corepressor 2)
- PROSER3 (proline and serine rich 3)
- ATG2A (autophagy related 2A)
- TANC1 (tetratricopeptide repeat, ankyrin repeat and coiled-coil containing 1)
- PATL1 (PAT1 homolog 1, processing body mRNA decay factor)
- FBXW8 (F-box and WD repeat domain containing 8)
- CREBBP (CREB binding lysine acetyltransferase)
- TEX22 (testis expressed 22)
- DVL3 (dishevelled segment polarity protein 3)
- SPEN (spen family transcriptional repressor)
- HCFC1 (host cell factor C1)
- MIDEAS (mitotic deacetylase associated SANT domain protein)
- SSH1 (slingshot protein phosphatase 1)
- PRR7 (proline rich 7, synaptic)
- ASAP2 (ArfGAP with SH3 domain, ankyrin repeat and PH domain 2)
- USP42 (ubiquitin specific peptidase 42)
- DNAJC13 (DnaJ heat shock protein family (Hsp40) member C13)
- PRDM11 (PR/SET domain 11)
- ZSCAN20 (zinc finger and SCAN domain containing 20)
- MYO9B (myosin IXB)
- TMEM201 (transmembrane protein 201)
- BICRA (BRD4 interacting chromatin remodeling complex associated protein)
- INCENP (inner centromere protein)
- NCK2 (NCK adaptor protein 2)
- FBXL18 (F-box and leucine rich repeat protein 18)
- PLXNA1 (plexin A1)
- PRR12 (proline rich 12)
- CIC (capicua transcriptional repressor)
- DCP1A (decapping mRNA 1A)
- CCDC27 (coiled-coil domain containing 27)
- PLEKHM2 (pleckstrin homology and RUN domain containing M2)
- PRICKLE3 (prickle planar cell polarity protein 3)
- BCORL1 (BCL6 corepressor like 1)
- SRRM1 (serine and arginine repetitive matrix 1)
- ZNF592 (zinc finger protein 592)
- TMEM185B (transmembrane protein 185B)
- CASTOR2 (cytosolic arginine sensor for mTORC1 subunit 2)
- ZNF628 (zinc finger protein 628)
- GNL3L (G protein nucleolar 3 like)
- PLEC (plectin)
- MFSD11 (major facilitator superfamily domain containing 11)
- CTU1 (cytosolic thiouridylase subunit 1)
- TGFBRAP1 (transforming growth factor beta receptor associated protein 1)
- RAI1 (retinoic acid induced 1)
- ATXN2L (ataxin 2 like)
- ZNF865 (zinc finger protein 865)
- POM121C (POM121 transmembrane nucleoporin C)
- SAP130 (Sin3A associated protein 130)
- FBRSL1 (fibrosin like 1)
- POTEE (POTE ankyrin domain family member E)
- PTPN23 (protein tyrosine phosphatase non-receptor type 23)
- UBE4B (ubiquitination factor E4B)
- LDB1 (LIM domain binding 1)
- TSC22D2 (TSC22 domain family member 2)
- BRD4 (bromodomain containing 4)
- PRRC2A (proline rich coiled-coil 2A)
- ARL13B (ARF like GTPase 13B)
- NPHP3 (nephrocystin 3)
- ZC3HAV1L (ZC3HAV1 like)
- SP2 (Sp2 transcription factor)
- LRFN3 (leucine rich repeat and fibronectin type III domain containing 3)
- NPHP4 (nephrocystin 4)
- WIZ (WIZ zinc finger)
- RFX1 (regulatory factor X1)
